Organism: Canis lupus familiaris
Source: Gene Ontology annotations
Aspect: molecular function
Evidence codes: IEA electronic annotation

Genes annotated directly (1):
- TRMT2A (tRNA methyltransferase 2 homolog A): enables, IEA

Further genes annotated to more specific terms (5):
- COQ5 (coenzyme Q5, methyltransferase)
- NOP2 (NOP2 nucleolar protein)
- NSUN2 (NOP2/Sun RNA methyltransferase 2)
- NSUN5 (NOP2/Sun RNA methyltransferase 5)
- NSUN6 (NOP2/Sun RNA methyltransferase 6)

GO term: C-methyltransferase activity
Catalysis of the transfer of a methyl group to the carbon atom of an acceptor molecule.
Identifier: GO:0008169
Parent terms: is a methyltransferase activity
Child terms with annotated genes: 2-methoxy-6-polyprenyl-1,4-benzoquinol methyltransferase activity (1); rRNA (cytosine-C5-)-methyltransferase activity (4)
